microRNA set: heterochromatin organization (GO:0070828)
Species: Rattus norvegicus
Database: miEAA, GO Annotations indirect mature

microRNAs (1):
- rno-miR-203a-3p
